Organism: Escherichia coli K-12 MG1655
Source: iModulonDB, dataset precise1k
Method: independent component analysis of an RNA expression compendium
Expression variance explained: 0.13%

Member genes:
- rcnR (b2105): DNA-binding transcriptional repressor RcnR [Transcription]
- rcnA (b2106): Ni(2(+))/Co(2(+)) exporter [Intracellular trafficking, secretion, and vesicular transport]

iModulon: Nickel/Cobalt iModulon
Regulator: RcnR
Function: Nickel and cobalt resistance via efflux
Category: Uncharacterized
Overlap with the known regulon: precision 100%, recall 67%
